Organism: Homo sapiens
Source: Harmonizome dataset GeneRIF Biological Term Annotations
Set type: biological term
Association: gene-biological term associations from literature-supported statements describing functions of genes
Measurement: association by literature curation

Genes (37):
HBD, IKZF1, KLF2, NFE2, KLF3, ADGB, ZNF148, MIR23A, NFE4, BCL11A, KLF8, SP1, NR2C1, HBE1, KLF1, HBA1, HBZ, NR2C2, HBG2, MIR27A, ZHX2, PRMT5, NGB, CYGB, SATB1,
NEWENTRY, AHSP, HBB, HBM, HBG1, IFNG, PIP4K2A, HBA2, TFCP2, GATA1, SMARCA4, INHBA

Set: globin
Enables the directed movement of oxygen into, out of or within a cell, or between cells. (Gene Ontology, GO_0005344)
